Disease: juvenile polyposis-hereditary hemorrhagic telangiectasia syndrome
Species: Rattus norvegicus
Database: Rat Genome Database disease ontology annotations
Description: A syndrome characterized by hamartomatous polyps in the gastrointestinal tract, telangiectases of the skin, and oral and nasal mucosa, epistaxis, and arteriovenous malformations of the lungs, liver, brain, and gastrointestinal tract that has material basis in heterozygous mutation in the SMAD4 gene on chromosome 18q21.2.
Identifier: DOID:0111543
Synonyms: generalized juvenile polyposis with pulmonary arteriovenous malformation; hereditary hemorrhagic telangiectasia with juvenile polyposis coli; JP/HHT SYNDROME; JP-HHT; JPHHT Syndrome; JPHT
Parent terms: is a juvenile polyposis syndrome; is a hereditary hemorrhagic telangiectasia
Evidence codes: ISO sequence orthology

Genes annotated directly (1):
- Smad4 (SMAD family member 4): ISO from CTD; ISO from OMIM; ISO from ClinVar PMID:10441006; 2 more
